GOBP_AUTOPHAGOSOME_ORGANIZATION
Homo sapiens, MSigDB 2026.2.Hs, GO biological process

autophagosome organization

Exact source: GO:1905037

Members (121):
AMBRA1 AP4M1 ARFIP2 ATG10 ATG101 ATG12 ATG13 ATG14 ATG16L1 ATG2A ATG2B ATG3 ATG4A ATG4B ATG4C ATG4D ATG5 ATG7 ATG9A ATG9B ATM ATP13A2 ATP2A2 BAG3 BCAS3
BECN1 BECN2 BNIP3 C9orf72 CHEK2 CLN3 DNAJC16 ELAPOR1 ELAVL1 EMC6 FEZ1 FEZ2 GABARAP GABARAPL1 GABARAPL2 GABARAPL3 IFT20 IFT88 IRGM IRGQ LRBA LRRK2 LRSAM1 MAP1LC3A MAP1LC3B
MAP1LC3B2 MAP1LC3C MFN2 MOAP1 MTM1 MTMR3 MTOR NUPR1 PACS2 PHF23 PIK3C3 PIKFYVE PINK1 PIP4K2A PIP4K2B PIP4K2C RAB19 RAB1A RAB1B RAB1C RAB23 RAB33A RAB33B RAB3GAP1 RAB3GAP2
RAB43 RAB5A RAB7A RALB RB1CC1 RETREG1 RETREG2 RETREG3 RNF5 RUFY4 SCFD1 SEC22B SH3GLB1 SMCR8 SMURF1 SNX18 SNX30 SNX4 SNX7 SPG11 STBD1 STING1 STX12 STX17 TBC1D12
TBC1D14 TCIRG1 TMEM39A TMEM41B TOM1 TP53INP1 TP53INP2 TRAF6 TRIM32 UBQLN1 UBQLN2 ULK1 ULK2 ULK3 USP33 VMP1 WDR45 WDR45B WIPI1 WIPI2 ZFYVE26
